# ETV2 25802403 CHIPSEQ MESC MOUSE

Organism: Mus musculus (genes given as human orthologs)
Source: ChEA3, literature ChIP-seq library
Content: genes bound by the factor in one published ChIP-seq study

Putative targets (914):
RSPH6A, OR3A1, SPRR2F, TERF1, FADD, NT5C3B, HNF1B, LINC01312, PILRB, OR4L1, FAM95B1, SRL, TTBK1, MMP12, IL10RA, ADAM20, TSLIG3C, ALDH5A1, LIPK, ATXN2L, OR11H4, ZNF763, STON1, PTPN9, TSPAN8,
HLA-E, PPIP5K2, MRPL15, GZMA, OR4C13, HSD3B7, FCHSD2, ONECUT1, CFHR3, THAP5, MAP2K6, ANKRD27, PFKFB3, ZNF594, SYNE2, WDR45B, NAPA, RMDN1, ZNF608, ZBTB4, CNOT2, CYCSP52, PKN2, ARB2A, KAT2B,
MBD3L1, MAP2K2, CDC16, TMEM130, ZNF688, TEX261, RGS21, KPNA1, RNASEL, API5, PLEKHH1, CELF4, NUFIP2, MIR548H2, LYPD3, FCER1A, ARRDC5, FIGN, MMP13, GATA4, CWF19L2, RFC2, OAF, ABCC8, GAS6-DT,
GAS2, NLRP8, CXADRP3, LILRA2, FNTB, UBXN6, MPZL2, SRP68, NIPSNAP3B, OR6C74, NTRK3, RNASEH1, GPC5, ARHGEF7, AIM2, MYO7A, FBXO15, NRIP3, PLPP3, SNAR-E, SLC8B1, KARS1, MS4A3, YIPF4, SNRPF,
CNTNAP5, DHX40P1, SYT5, ARPP19, IFNA8, MAST4, ENPEP, RBMXL2, ALG2, COMTD1, LGALS9, DDHD2, PXK, OGFRL1, CREB3L3, CSNK1G3, BAG3, SLC22A20P, UBXN1, OR10A6, SNORD121A, TMX1, PTPRK, TLCD4, OR10A3,
OR10X1, DENND2A, PRAMEF1, GNG10, ZNF785, KLHL3, UBA2, ORAI3, BIRC6, NOMO2, FAM66C, RND3, DNAJB14, GFRA1, SLC45A2, SCO1, PARD3, NRM, CAPN14, STAU2, MYH16, TCF25, TMEM123, TMIGD2, HSH2D,
TNF, FUNDC2P2, UBALD1, ATG4D, OMD, FKBP15, CAMK2D, FZD3, RAB11FIP4, TMEM196, SLC39A11, OR14J1, PTTG3P, RALB, GPAM, MAMDC2, PLCB2, SLC25A2, DYNC1LI2, RABEP2, SAFB2, ZBTB5, KLHL8, FAM20B, NMB,
CREG1, NXPE2, NR3C2, MIR193B, TCP11L2, ATP8B2, EIF2AK1, TAS2R60, FAM86C1P, SVOP, SNORA74A, GRHL2, GBP7, NPHS2, PPP1R1A, CDK3, TUBGCP4, CNGB3, ARPC1A, CD74, SELENOS, TMEM105, ACTL9, ADRB3, IQCF2,
RNF214, CORO2A, VIM, MIR548I2, OR52E2, ALCAM, NES, UTP20, AGGF1, CHRM2, ZNRF4, P4HB, SLC46A1, PCYOX1, DNAJC1, ATOH1, DST, NUBP1, TTC4, HUS1, PPP3CA, VDAC2, MIR31HG, TYR, ATP6V1F,
CPQ, CDKN3, BACE1, NEBL, SUPT4H1, GRK5, CREBBP, SNRNP27, SYT10, MITF, ACKR1, DAO, CNIH2, CCDC74B, GSPT1, CCDC68, KCNK5, NDST3, PPP1R12C, FMNL1, BMP8A, DDX52, AKIRIN2, UGT3A2, GTF2IRD2B,
IVL, DMBX1, PGLYRP1, SLC46A3, INA, ZNF479, RNF217-AS1, CIMAP1C, CYP4F3, ADRA1A, DROSHA, SH2D5, NLRP4, SIK3, ADAMTSL3, GLYATL3, NDRG2, ZDHHC17, ABLIM3, TCF23, LRRN4CL, PTHLH, OR2J3, CDC42, SLC13A2,
ADGRE4P, ITGAM, TBC1D3B, SLFN14, JCAD, UQCRFS1, CWC25, ZNF224, SLC25A3P1, PCDHAC2, CBL, SPRY1, IL16, PCDH10, SMYD5, ZNF17, C1QTNF9B, TRIM26, OR52E6, HOMEZ, SELENOW, USP30, RPL13, ZNF137P, MIR641,
SLC10A7, CD164, PPFIA1, ZNF780A, SPEN, RNF175, FANCE, ADD2, IAH1, REXO1L1P, STAP2, GNG3, MAB21L1, DAD1P1, NPAT, MELK, PI4KB, MRPS11, TMTC1, SNORA84, STAMBPL1, NRG4, MRPL4, NKX2-6, FJX1,
POC1A, CGNL1, NXPH3, CLPP, TMEM45A, SMARCAD1, MAS1L, ARL17A, STARD4, TMC1, CPB1, TRAM2, TNFSF14, OR4D11, GCOM1, ZNF793, AP3B2, FBN1, TMEM179B, MIR617, HSDL2, PBXIP1, ICAM4, CSRNP3, CFAP70,
MFSD2B, KLHL33, CDC23, ZNF584, SNORA55, PA2G4, FBXO32, GPR139, NRCAM, DPAGT1, LINC00312, SYT7, YPEL5, SMC5, RPRM, MYBL1, ARIH1, DNAJC12, ARHGAP27, GIGYF1, PIP5K1C, DHX16, TMEM132E, ITSN2, CARD17P,
FBXO46, HSF2, EPHA7, FECH, IFNA13, NT5M, PHC2, KLC3, HEY2, TNFAIP1, INSM2, GJA10, MEX3A, CORO1A, CEBPE, HNRNPUL2, LMTK1, PCDHA6, P2RY6, TTC17, GRPEL2, RELN, ZNF212, NUDT19, OR51F1,
PYGO1, BAP1, TET1, NR2C2, PEBP1, DNAJC4, ACER1, HLA-DMB, DPY30, CD6, RNF40, SNCA, RFK, CORO6, MAGEB16, STX17, MYD88, TP53I11, AQP11, ACAA1, RAB37, PCK2, SNORD126, CYP1B1, HS3ST5,
STARD10, SIAH3, CYSLTR2, CASP5, PEAR1, ZFPM1, ADAMTS6, NCF1C, RAB33B, DCC, ZNF638, KRAS, CBLB, KCNH7, MYCBPAP, PLEK, OR2F2, CCNB2, INTS10, ZNF99, CPA3, TRIM23, POLR1F, EIF3M, ZP2,
ILDR2, UBE3A, NAA38, GDPD5, ATG4C, MAGI2, GAB2, DIO3, PSMC4, EPHX4, CPEB1, SNX15, PYHIN1, WDSUB1, MLN, CEP97, SUPT16H, SNORA30, HOXB8, RRM2B, TLR2, POU3F1, LRRC8D, ADGRA2, ENTPD4,
STAG1, TMEM59L, SPAM1, EPX, HLA-DRB6, LPO, ZNF581, KCNMA1, ZNF513, PRDX6, PRL, CEP164, HTR7P1, SEC61A2, ZDHHC13, OR2H2, SUCLG1, EGR1, FANK1, ATP5MG, MCOLN1, PRAMEF15, NFIB, ALPK2, OPTN,
SDC1, ZNF415, FGD3, ANKRD22, PGRMC2, FAS-AS1, OSBPL8, NDUFS4, SESN3, IL22RA2, HCG22, OR51I2, TRIM48, SALL1, P4HA1, SNHG4, INHBB, DLD, FOXB2, RHEB, OR13D1, COX16, DYSF, NAALADL1, RBM15B,
CCDC17, IGHMBP2, FAM120AOS, C1GALT1, BSPRY, RPL30, STK40, RTTN, MAP7, NPVF, ELOVL6, TMEM176B, TMCO5A, ASPHD1, CACNA1G, FAP, HYOU1, NMT1, PAK1, STEAP2, APOA1, LTO1, ARGFX, GOT1L1, HMX1,
GPR151, ALG5, PWP1, TPBG, PHF2, PTBP2, ZNF181, TMEM176A, SP5, ZNF630, OXSR1, NTN1, MIR2054, MPZL1, NLK, MASTL, NRTN, MRGPRF, TMC3, FUS, JARID2, CNTRL, MIR1205, PAWR, TUBGCP3,
TAF1, ZNF395, POLR3A, COX7C, UBE2W, MIR1275, FREM3, ZNF746, PPP4R1, SGIP1, FBP2, LRRC49, GGCT, SNORA36C, SLC22A14, CRYZ, PIAS4, GSK3A, LAMB1, BICC1, ADGRG5, SERPINB3, TPH1, MIR572, SCN3A,
TMEM38B, TFR2, ZNF546, CCSER1, PARD6G, MRGPRD, NEU3, ZNF100, HEXB, MTA1, PPA2, DPPA4, TFAM, ZFP14, SLC25A51P1, STOML3, SLC7A11, DNAJB9, MYF6, SMCP, TMEM94, ATXN7L1, NLRC4, MACF1, TBX21,
QSOX1, SOCS1, RTN3, CCR1, CHRNB4, CNGA4, C8B, RBM25, UTRN, CD44, RDH10, SNORA47, MAN2C1, HIVEP2, ADAD1, CKAP4, FAM234B, TTLL3, PRX, CRTC1, SNX30, MIR874, PCDHGB2, DNM1L, KSR1,
NLRP1, NUDT6, UXS1, PRR14, IFNA21, FZD1, PDIA4, ARF2P, TM2D3, CTPS1, SLC9B1, MIR147A, SLC22A24, UTP23, RNF38, PRSS2, SLC36A3, LRIT2, RWDD3, TAGLN, OR6C65, NRF1, DACT3, CCL17, CBLN2,
CDH6, PHF7, AMOTL2, SLC37A3, WIPI1, CCDC71L, GYPE, MDGA1, STRA8, SLC15A3, LRRC32, DNAJC27, HTR1D, SUSD6, C3AR1, GSDMC, DPY19L1, RAP1GDS1, BEST2, FUT3, PRRG4, PPP1R18, GALNTL5, MC5R, GMPPB,
ABCA15P, GABRA2, ZNF222, CTSH, SLC30A3, CRY2, TNP2, ADAM28, MTHFD1, FCRL4, IFT57, TRHR, EPHX2, AKR1B1, ZIC5, PRLHR, IMPDH1, HLA-F, HSD17B6, SPATA31A7, INTU, UGT8, MIR630, SEMA4F, CSPG4,
TTC9B, CCND2, ANKRD7, ZNF71, TRMT10C, NKD1, RNF183, OMP, INTS3, VMA12, DENND10P1, TRAPPC3, LPAR5, PSMD3, MIR214, SERPINB12, F11R, DPP3, CCL19, OR6C4, TMSB15B, MKRN9P, DPM3, HCG4B, ARHGAP35,
ZFP82, RCN1, ITPR2, FGF14, LRRC37B, PTPRF, APBB1, OR5D14, TTC9C, ACO1, FBXO22, MMP3, CD3D, FERMT3, OR52A4P, SNORD109B, SLC17A4, SLC35B2, CDC73, TRIM47, PRR3, MYEOV, HLTF, CCDC91, RPL36,
NOS1, SNAI2, CHST8, OSGEP, OR5K1, CERS3, CACNG1, GNG8, TBXAS1, CNTN5, MANEAL, TRAF4, PIRT, TMEM37, MKS1, FCGBP, CASP4, OR4N5, RNASE8, DNALI1, CEP295, OR52N5, IL17F, KLF5, SLC30A8,
WDR35, MIR548F1, TECRL, MRPL46, CACNB1, ARHGEF11, CEACAM1, IMPA2, UPP2, ALX1, TMEM220, TMEM25, RAB11FIP1, INTS12, CDHR1, TRIM29, PRKCQ, AP2S1, EGFL6, TMEM236, MIR2116, BCYRN1, RPL7, STAB2, OR52E8,
PDX1, MIR1322, GLDN, ME3, TRIB1, MCEE, CRYGN, LRFN4, DSCAML1, BLTP1, ATXN1, RTKN, CRACR2A, ANKRD11, PRR15, HGFAC, RHAG, CTDSPL2, RPS26, CLDN19, SMAD6, GALNT18, DTNA, ADAMTS17, TMEM108,
POLK, ZNF420, FMO2, SLC22A6, GALP, ETV2, FAM168B, NPAS1, CENPO, IQCF6, GPRC5B, PSMD11, GRAMD2A, PCTP, FAM169BP, DECR1, ALKBH2, TAF6L, ADH1B, OTUD5, DNHD1, SMOC1, SRP72, CGA, RNF115,
EPHA3, PPP1CB, HSD17B4, CNPY2, ZNF611, SERPINH1, ERLIN2, NAT10, ADGRF5, NPC1, PPAT, HCN1, TMPRSS13, MIR505, CCDC33, TMEM98, TAS2R4, ZNF668, FAM66A, CAMK2N1, PHETA1, SNUPN, HIPK2, ABHD8, CORIN,
SPRR2G, SLC6A4, AXL, HRH1, STX1B, PMS2P2, KLHL41, GAP43, HTR4, THAP11, FAM111A, OPA3, DHRS7C, GSX1
